Set: Pancreatic D Cell Pancreas CL:0000173
Species: Mus musculus
Database: Enrichr library Tabula Muris
Set type: marker genes of a cell type
Resource: https://tabula-muris.ds.czbiohub.org/

Genes (87):
Ache, Ankrd34b, Arg1, Bambi, Bmp3, Cacna1h, Cacna2d2, Cacna2d3, Caly, Cd164l2, Cer1, Chgb, Cidea, Cntn3, Cpne4, Cpne5, Creg2, Dach2, Dct, Dgkb, Dpp6, Dscam, Efna5, Efnb3, Ehf,
Nbl1, F5, Fgf14, Fgf9, Filip1, Frzb, Fstl5, Gap43, Ghsr, Gpm6a, Grem2, Hgfac, Hhex, Kcnc2, Kcnd2, Kcnj4, Kctd8, Klhdc8b, Lingo1, Lmo3, Ly6h, Magee2, Mef2c, Mest, Hgf,
Ncam2, Neurog3, Nnat, Nrxn2, Ntm, Parm1, Pcdh15, Pcp4, Per3, Rbp4, Ppfia2, Ppp1r17, Ppy, Ptprz1, Pyy, Rab3b, Rasgef1a, Rbfox3, Rgs9, Scn3b, Sez6l, Sftpd, Shisa6, Spock1, Spock3,
Sst, Sstr1, Stxbp5l, Syt1, Syt6, Tmem132b, Tmem59l, Tmie, Tox2, Tspan8, Unc5c, Zfhx4
